glycolytic process through fructose-6-phosphate (GO:0061615)
Homo sapiens, miEAA, GO Annotations indirect mature

microRNAs (17):
- hsa-miR-6807-5p
- hsa-miR-6515-3p
- hsa-miR-6751-3p
- hsa-miR-125b-5p
- hsa-miR-92a-3p
- hsa-miR-6892-3p
- hsa-miR-642a-5p
- hsa-miR-6734-3p
- hsa-miR-153-5p
- hsa-miR-1199-5p
- hsa-miR-4319
- hsa-miR-877-3p
- hsa-miR-125a-5p
- hsa-miR-1250-3p
- hsa-miR-320a-3p
- hsa-let-7b-5p
- hsa-miR-2276-5p
